Organism: Homo sapiens
Source: ChEA3 tissue library, endocrine glands
Content: genes co-expressed with the factor in samples of this tissue

Co-expressed genes (300):
RP11-345J4.3, RP11-98H4.1, KB-67B5.12, RP11-277E18.2, AC092066.6, RP11-286H14.4, PPP1R1AP1, RHOQP3, AC010646.3, HERC2P10, TRIM60P17, HMGB3P24, AC021106.1, AC005154.8, RP11-74M13.5, FAR1P1, EN2, XRCC6P3, RP11-441M10.1, CTD-2535L24.2, SKA2P1, SLC9C2, GDF7, GTF2IP9, CROCCP4,
RP1-317E23.6, RAB1C, EEF1DP2, ADORA3, RP11-1217F2.9, PPP1R26P1, RP1-136J15.5, HINT3, RP11-420K14.1, HTATSF1P2, CRB2, CHST8, FAM187B2P, RP11-136C24.3, ABC13-47656900H15.1, RP13-39P12.2, CASP12, RP13-582O9.6, RP11-618P17.4, RP1-179P9.3, TAGLN2P1, C10orf62, CIMIP6, RP5-877J2.1, RP11-536C10.12,
RP1-152L7.8, PCDHB10, FANCD2OS, PROK1, SMURF2, RP11-565P22.6, RP11-1021N1.1, AC037459.4, RTP4, PIK3R5, KCNJ1, HOXB4, RPL3, CSNK2A3, RP11-51L5.7, RPL21P12, POM121L14P, GNPTAB, SLC22A23, ABCD2, CRPPA, JAK3, RP11-20I23.1, DIXDC1, AC025750.7,
TMEM45B, ADCY3, F8A2, AC127070.1, HS3ST4, PCDHGC4, MTND5P2, LCNL1, FBXL14, LRRC24, SCUBE2, AC007229.3, PLET1, FSD2, ARMC12, SETP5, SIAE, HES7, METTL15P1, HCRTR1, PCDHA6, FCGR2A, NEK8, AQP9, FHL5,
CTD-2207O23.12, RP11-83J16.1, CTC-326K19.6, TBX21, DPP9, ZNF133, PIGY, NRTN, ACVR1C, CTC1, ZNF75A, ACOT4, HPSE2, TLE1P1, WAS, FTH1P11, ATP2B3, CTD-2207O23.3, CTD-2319I12.10, AC019097.7, LRFN5, LURAP1, CCL27, C3AR1, CTD-2554C21.1,
SHC3, RP11-514O12.4, PCDHB14, TEX22, C19orf44, CH17-385C13.2, SCAND3, FASTKD4, RP11-347C12.3, EEF1A1P5, HEATR5A, RP11-196G11.1, MERTK, C2orf42, HS3ST2, JAM3, RSL1D1, FAM167B, CDC5L, RABGGTB, TMEM170B, RGS7BP, TMC5, PGA5, SNHG32,
AK8, RP11-425L10.1, UST, CTD-2349B8.1, ATP8B4, CH507-42P11.1, NPM1P14, DKC1, PML, MS4A14, ITGB1P1, ADPRH, UBAP2L, TPPP2, KLF15, HPS6, ZNF638, UBAP2, MMP23B, LLGL1, TAF1D, SLCO4C1, YIPF6, GNA12, MYL12AP1,
WI2-89927D4.1, REDIC1, RP11-872D17.8, ARHGEF40, B3GALT4, COX7C, NDUFS7, RARB, RTN4RL1, RNF43, SEMA4D, MTCO1P42, GARIN5A, SYNGAP1, ATP5MK, CCAR1, SAP30L, ARL2-SNX15, SPPL2B, RP11-864N7.2, ZMYM2, GOLGA6L17P, EFCAB10, GNL3, CHRD,
POC1A, EIF4A2, ODAPH, GTF2IRD2P1, RPSAP6, IL17RA, USP19, TCAM1P, ST6GALNAC5, RPL14P1, ZNF837, PCDHGB5, LDAF1, TEX101, ZGPAT, GCSHP3, AL021546.6, ABCB8, CDKN2C, PABPC5, SOX18, RP11-266L9.6, CDS2, SLC2A3P1, BLTP3A,
NOP53, XKR7, BATF2, PDGFRA, BCORL1, MRPS12, GLP2R, CH507-9B2.9, FTH1P10, CDH23, MRC1, USP30, AC023283.1, RP11-162P23.2, TBC1D16, NEMP2, HTR2B, TMEM150C, DSC3, RORB, TMEM200C, CAAP1, YIPF4, C19orf48P, KREMEN1,
CAMKK2, B4GALT6, TRERF1, ADAM33, EMILIN1, TIMP4, SERINC5, RTN2, NXPH1, MS4A4A, TMEM87B, RPL21, KCNJ5-AS1, ADIPOR2, MOSMO, MBTPS2, AICDA, DDX39B, VNN1, NCK2, FERMT1, MIEF1, PCGF5, MSC, RANBP1,
ZNF48, CLOCK, IREB2, ITGAM, RSPO3, PODN, TMEM107, ARB2A, RP11-756P10.3, IQSEC1, ARHGAP21, TRO, RASSF2, E2F8, ZNF81, ADCY9, RP11-49K24.6, HTR3B, RACK1, ABCG1, CSKMT, ACVR2B, PHYHIPL, CYB561D1, COLGALT2

Transcription factor: SP5 (Sp5 transcription factor)
